Organism: Mus musculus (genes given as human orthologs)
Source: Harmonizome dataset MPO Gene-Phenotype Associations
Set type: phenotype
Association: gene-phenotype associations from phenotyping studies of knockout mice
Measurement: association by various assays depending on phenotype

Genes (18):
BDNF, DST, EDAR, EGFR, HOXC13, ITGB4, KDF1, KLF4, KRT16, KRT4, KRT5, KRT6B, LAMB3, NGFR, SHARPIN, SOX2, ST14, TP63

Gene list: abnormal tongue epithelium morphology
any structural anomaly of the epithelial layer of the tongue (Mammalian Phenotype Ontology, MP_0000764)
Link: http://www.informatics.jax.org/searches/Phat.cgi?id=MP:0000764
